Organism: Homo sapiens
Source: Enrichr library PFOCR Pathways 2023
Set type: genes read from a pathway figure of a published paper
Resource: https://pfocr.wikipathways.org/

Genes (16):
- BAD (BCL2 associated agonist of cell death)
- BID (BH3 interacting domain death agonist)
- CASP10 (caspase 10)
- CASP3 (caspase 3)
- CASP6 (caspase 6)
- CASP7 (caspase 7)
- CASP9 (caspase 9)
- DIABLO (diablo IAP-binding mitochondrial protein)
- ENDOG (endonuclease G)
- FADD (Fas associated via death domain)
- FAS (Fas cell surface death receptor)
- HTRA2 (HtrA serine peptidase 2)
- NAIP (NLR family apoptosis inhibitory protein)
- NAIP2
- TRADD (TNFRSF1A associated via death domain)
- XIAP (X-linked inhibitor of apoptosis)

Gene set: PMC3756346 F2
Study: PMC3756346
